Gene set: abnormal amacrine cell morphology
Species: Mus musculus (genes given as human orthologs)
Database: Harmonizome dataset MPO Gene-Phenotype Associations
Description: any structural anomaly of one of the three types of interneurons found in the inner nuclear layer of the mature retina; they integrate, modulate, and interpose a temporal domain in the visual message presented to the retinal ganglion cells, with which they synapse in the inner plexiform layer (Mammalian Phenotype Ontology, MP_0005240)
Link: http://www.informatics.jax.org/searches/Phat.cgi?id=MP:0005240
Set type: phenotype
Association: gene-phenotype associations from phenotyping studies of knockout mice
Measurement: association by various assays depending on phenotype

Genes (24):
LAMC3, PLXNA4, DSCAML1, BHLHE22, FOXN4, AGTPBP1, CDKN1B, DSCAM, PTF1A, LAMB2, GDF11, RORB, RS1, BARHL2, AIFM1, SEMA6A, ASIC3, FAT3, NEUROD1, MEGF10, POU4F2, ATOH7, NTRK2, PLXNA2
